Organism: Homo sapiens
Source: Gene Ontology annotations
Aspect: molecular function
Evidence codes: IDA direct assay

Genes annotated directly (1):
- HMGA2 (high mobility group AT-hook 2): enables, IDA PMID:18832382

GO term: MH1 domain binding
Binding to a MH1 (MAD homology 1) protein domain. The MH1 domain is found at the amino terminus of MAD related proteins such as Smads and can mediate DNA binding in some proteins. Smads also use the MH1 domain to interact with some transcription factors.
Identifier: GO:0035501
Synonyms: MAD homology 1 domain binding
Parent terms: is a protein domain specific binding
